Transcription factor: TERF1 (telomeric repeat binding factor 1)
Species: Homo sapiens
Database: TransmiR v3, ChIP-seq

Level 1: binding at a predicted promoter (2):
hsa-mir-12136, hsa-mir-6859-4

Level 2: binding at a promoter supported by high-throughput data (5):
hsa-mir-6793, hsa-mir-4748, hsa-mir-4485, hsa-mir-6766, hsa-mir-638
